Disease: Urinary Bladder Diseases
Species: Homo sapiens
Database: DisGeNET, curated associations
UMLS: C0005686
Class: Disease or Syndrome

Associated genes (5):
- CHRM3 (cholinergic receptor muscarinic 3): score 0.32; CTD; 1 papers
- INS (insulin): score 0.30; CTD; 1 papers
- TIMP3 (TIMP metallopeptidase inhibitor 3): score 0.30; CTD; 1 papers
- VIP (vasoactive intestinal peptide): score 0.30; CTD; 1 papers
- RASSF1 (Ras association domain family member 1): score 0.30; CTD; 1 papers
